Organism: Homo sapiens
Source: Enrichr library Rare Diseases AutoRIF Gene Lists
Set type: genes associated with a disease
Resource: https://amp.pharm.mssm.edu/geneshot/

Genes (56):
NRTN, ARHGEF1, VIP, NRG1, POLR1D, TUBB2B, VAMP5, NPY, ITPKC, CIC, BAX, TNF, PRPH, SOX10, RHO, GDNF, BCHE, CALB2, REN, KY, ARHGEF3, POLR1C, RECK, PAX3, CTNNAL1,
F3, RET, GRP, TAT, INMT, POLE, MAP2, NGFR, SMS, F2, BAD, CD34, UCHL1, EDN3, HAND2, EDNRB, CA2, GFRA1, PGP, TCOF1, ACE, COL6A1, IL11, L1CAM, EPCAM,
KIT, PHOX2B, GPC3, COL6A2, IDS, HP

Gene set: Aganglionosis total intestinal
